Set: PMC4838354-supp Gkv1491 nar-01150-met-k-2015-File010.xlsx-ChIP-seq Defined Target genes-PBX1 And Notch3 Common Target Gene List 621 PBX1
Species: Homo sapiens
Database: Enrichr library Rummagene transcription factors
Study: PMC4838354
Set type: gene sets mined from supplementary tables of open-access papers
Resource: https://rummagene.com/

Genes (455):
ABCB8, ABHD12, ABT1, ABTB3, ACP3, ACTRT3, ADAMTS19, ADARB1, ADCYAP1R1, ADGRB3, ADGRG5, ADGRG6, ADH7, AGER, AGFG1, AGPAT4, AKAP9, ALOX12, ALPK2, AMIGO2, AMOTL2, AP3M2, AP4M1, APOM, ARHGEF9,
ARNT, ARRDC4, ASB12, ASB13, ATP2C1, ATXN7L1, B3GALNT1, BAZ2A, BBS12, BCL6B, BEND4, BEND7, BEST1, BICC1, BLOC1S1, BMP2, BMP3, BPGM, BRD2, BRI3, CA5B, CAAP1, CACHD1, CCAR2, CCDC167,
CCDC191, CCNC, CCR7, CCSER1, CD99L2, CDHR2, CDIN1, CDX2, CEBPD, CEMIP2, CERS6, CFI, CHCHD7, CHMP6, CHODL, CKMT2, CLCN3, CLDN11, CLDN2, CNNM3, CNOT10, CNTFR, CNTN1, CNTN3, CNTROB,
COL9A1, CPA3, CPA4, CPB1, CPN1, CRCT1, CREB3L3, CREB3L4, CSPP1, CSRNP1, CTDSPL, CTIF, CTSO, CYC1, CYP26B1, CYP26C1, DACH1, DCAF15, DCTN3, DEPP1, DHRS7B, DLL4, DNAJB5, DNAJC13, DNAJC3,
DNAJC5B, DOP1A, DPH7, DSG4, DTX4, DUOXA1, DUOXA2, DUSP23, EBPL, EDAR, EGR4, EMILIN2, EMP1, EPHB3, ERBB2, ERMP1, ESRP1, ETFRF1, EVC, EYA4, FAM131A, FAM228A, FAM3C, FANCM, FARP2,
FAT4, FCRL6, FETUB, FGB, FGD1, FGF2, FMO4, FOLR2, FOLR3, FOXO1, FREM2, GAS2L3, GATAD1, GCNT4, GFM1, GFRA1, GGCT, GHSR, GLS, GOLGB1, GPRIN3, GRAMD1C, GSX1, GTSE1, H1-6,
H2AC4, H2AC8, HADH, HCCS, HDDC2, HES1, HEXA, HEY1, HIVEP2, HIVEP3, HLA-DMA, HLA-DOB, HLA-DRA, HMCES, HP, HPR, HSF2, HSPA1B, HSPA4L, IFT80, IGFBP1, IGSF3, IKZF4, IL12A, IL17RB,
IL1B, IL34, IL36G, IL6, IMPA1, ING3, INHBE, INPPL1, INTU, IRX3, IRX5, ISG15, ITPRIPL1, ITSN1, KCNJ15, KCNJ16, KCNMB2, KCTD7, KCTD8, KIF13B, KLF5, KLHL18, KRT32, KRTAP13-1, KRTAP13-2,
KRTAP13-4, KRTAP5-10, KRTAP5-2, KRTAP5-7, KY, L3HYPDH, LAP3, LENG1, LHX9, LIPC, LMBR1, LMOD2, LMTK2, LRFN5, LRIT2, LSM6, LST1, LTA4H, LUM, LYPD3, MAGEE1, MAGI3, MAN1A1, MANBA, MAP2K3,
MAP7D1, MAP7D2, MARCKS, MARK1, MBD6, MCU, MED13L, MED18, MED7, MEX3B, MGST2, MOB3C, MPHOSPH10, MPP1, MPRIP, MRPL41, MSANTD3, MTO1, MUC3A, MUC3B, MYH15, MYOM1, MYORG, NAA30, NAF1,
NAP1L3, NATD1, NCEH1, NCOA1, NCR3, NDFIP2, NDRG2, NDUFA6, NDUFS3, NEK10, NENF, NEURL3, NID2, NKAIN3, NME7, NOTCH4, NPY2R, NR1I3, NR3C2, OLFM3, OPN1SW, OPN4, OR10K2, OSBPL7, OTX1,
P2RX3, PADI4, PAQR9, PBX2, PCED1B, PCF11, PCGF3, PCNX2, PDE10A, PDZK1IP1, PEX16, PGK1, PHETA2, PHLDB2, PIAS1, PIN1, PINK1, PKHD1L1, PLPP5, POLQ, PPP1R14D, PRICKLE1, PTPN13, PTPN18, PUM1,
QRSL1, QTRT2, RAB36, RAB6B, RAB9B, RAD51D, RAP2A, RARA, RASAL1, RASSF9, RBFA, RBPJ, RBPMS, REPS2, RFX6, RGL2, RGR, RGS16, RGS8, RIPPLY1, RNASEL, RNF13, RNF144B, RNF223, RNF5,
ROBO4, RXFP3, S100A7, S100A7A, S100A7P3, SAMD11, SAMD4B, SAXO6, SCAF8, SCAP, SCARA3, SCRN2, SCYL3, SDHAF4, SHMT1, SIAH2, SIGLEC10, SIGLEC11, SIGLEC16, SLC12A8, SLC13A5, SLC16A11, SLC16A13, SLC23A3, SLC25A20,
SLC25A31, SLC38A1, SLC39A1, SLC39A12, SLC41A1, SLC41A3, SLC6A14, SLC8A1, SMAD4, SMDT1, SMG7, SMIM10L1, SMIM3, SNTG1, SOCS6, SOX2, SOX9, SP6, SPAG16, SPATA20, SPATA46, SPX, SQOR, SRP19, SRP9,
STARD13, STARD3NL, SULT1E1, SYTL3, TAF6, TAP1, TAPBPL, TBP, TCHH, TEF, TEX13B, TEX35, THUMPD2, TIPRL, TM2D3, TM4SF4, TMC4, TMCO5A, TMEM106B, TMEM11, TMEM117, TMEM139, TMEM256, TMEM39B, TMEM45A,
TMEM52B, TMEM62, TNFAIP2, TNFRSF1A, TNK2, TOGARAM1, TPD52, TPMT, TRAPPC1, TRAPPC2, TRAPPC5, TRH, TRPC4AP, TRPM4, TSC22D1, TSR2, TTC22, TTLL5, TTPA, TUBA8, TUBGCP2, TXNRD1, UBE2D3, UBFD1, UBQLN2,
UGT2B10, UGT2B11, UGT2B15, UGT2B17, UGT2B28, UGT2B4, UGT2B7, UNC13D, USP1, USP11, USP13, USP22, USP43, USP45, UTP20, VBP1, VDAC2, VEGFD, VGLL4, VSX1, WNT2, WNT2B, WNT4, YWHAG, ZCCHC12,
ZCCHC18, ZFAND1, ZFHX4, ZNF777, ZNF804B
